GO term: 23S rRNA pseudouridine(1911/1915/1917) synthase activity
Species: Pseudomonas aeruginosa PAO1
Database: Gene Ontology annotations
Description: Catalysis of the reaction: uridine(1911/1915/1917) in 23S rRNA = pseudouridine(1911/1915/1917) in 23S rRNA.
Identifier: GO:0160140
Parent terms: is a rRNA pseudouridine synthase activity
Aspect: molecular function
Evidence codes: IEA electronic annotation; ISS sequence or structural similarity

Genes annotated directly (1):
- rluD (pseudouridine synthase): enables, IEA; ISS
